Organism: Mus musculus
Source: Gene Ontology annotations
Aspect: biological process
Evidence codes: IBA biological aspect of ancestor; IDA direct assay; IEA electronic annotation; IGI genetic interaction; IMP mutant phenotype; ISO sequence orthology; NAS non-traceable author statement; TAS traceable author statement

Genes annotated directly (128):
- Slc6a4 (solute carrier family 6 (neurotransmitter transporter, serotonin), member 4): involved in, ISO; IEA
- Grin2a (glutamate receptor, ionotropic, NMDA2A (epsilon 1)): involved in, TAS PMID:12427824
- Astn1 (astrotactin 1): acts upstream of or within, IMP PMID:11861479
- Mir133a-1hg (Mir133a-1, Mir1b and Mir1a-2 host gene): acts upstream of or within, IMP PMID:29606596
- Atp7a (ATPase, copper transporting, alpha polypeptide): acts upstream of or within, IMP PMID:16338116; IMP PMID:1752214; IMP PMID:2473662
- Tmbim4 (transmembrane BAX inhibitor motif containing 4): involved in, IMP PMID:24141020
- Idua (iduronidase, alpha-L): acts upstream of or within, IMP PMID:18022143
- Myo15a (myosin XVA): acts upstream of or within, IMP PMID:16962269
- Chrna3 (cholinergic receptor, nicotinic, alpha polypeptide 3): acts upstream of or within, IMP PMID:15275829
- Grm6 (glutamate receptor, metabotropic 6): involved in, IMP PMID:10842024
- Elavl4 (ELAV like RNA binding protein 4): acts upstream of or within, IMP PMID:24599466
- Cacna1a (calcium channel, voltage-dependent, P/Q type, alpha 1A subunit): involved in, IEA
- Pde1b (phosphodiesterase 1B, Ca2+-calmodulin dependent): acts upstream of or within, IMP PMID:12077213; IMP PMID:17559891
- Lmx1b (LIM homeobox transcription factor 1 beta): acts upstream of, IGI with Lmx1a PMID:25915474 | involved in, IEA
- Adra1b (adrenergic receptor, alpha 1b): acts upstream of or within, IMP PMID:11222061
- Adcy5 (adenylate cyclase 5): acts upstream of or within, IMP PMID:12665504
- Gmfb (glia maturation factor, beta): acts upstream of or within, IMP PMID:15451385
- Ddhd2 (DDHD domain containing 2): acts upstream of or within, IMP PMID:25267624
- Calb1 (calbindin 1): acts upstream of or within, IMP PMID:12716955
- Etv5 (ets variant 5): acts upstream of or within, IMP PMID:17785180
- Drd2 (dopamine receptor D2): acts upstream of or within, IMP PMID:10471093; IMP PMID:10698004; IGI with Adora2a PMID:10908627; IGI with Slc6a3 PMID:11150348; 16 more | involved in, IDA PMID:39415006; ISO; IEA
- Zfp385a (zinc finger protein 385A): acts upstream of or within, IMP PMID:17383763
- Gaa (glucosidase, alpha, acid): acts upstream of or within, IMP PMID:10547605; IMP PMID:10838256; IMP PMID:9668092
- Chrnb4 (cholinergic receptor, nicotinic, beta polypeptide 4): acts upstream of or within, IMP PMID:15275829
- Penk (preproenkephalin): acts upstream of or within, IMP PMID:8849726
- Apba2 (amyloid beta precursor protein binding family A member 2): acts upstream of or within, IGI with Apba1 PMID:17167098
- Nkx2-1 (NK2 homeobox 1): acts upstream of or within, IMP PMID:11854318; ISO
- Drd1 (dopamine receptor D1): acts upstream of or within, IMP PMID:10222120; IMP PMID:10661513; IGI with Drd3 PMID:10884517; IGI with Slc6a3 PMID:11150348; 8 more | involved in, IDA PMID:39415006; ISO
- Sod1 (superoxide dismutase 1, soluble): acts upstream of or within, IMP PMID:10433959
- Cntnap2 (contactin associated protein-like 2): involved in, IMP PMID:26273832; IMP PMID:28768803; IMP PMID:31391512
- Chrnb2 (cholinergic receptor nicotinic beta 2 subunit): acts upstream of or within, IMP PMID:9428762
- Rogdi (rogdi homolog): acts upstream of or within, IMP PMID:38172607
- Tal1 (T cell acute lymphocytic leukemia 1): acts upstream of or within, IMP PMID:16623824
- Negr1 (neuronal growth regulator 1): acts upstream of or within, IMP PMID:22844493
- Vps13a (vacuolar protein sorting 13A): acts upstream of or within, IMP PMID:15686477; IMP PMID:26921443; IMP PMID:37714309
- Scn8a (sodium channel, voltage-gated, type VIII, alpha): acts upstream of or within, IMP PMID:12920299
- Qrfp (pyroglutamylated RFamide peptide): involved in, IDA PMID:16648250; IBA
- Ppp1r1b (protein phosphatase 1, regulatory inhibitor subunit 1B): acts upstream of or within, IMP (part of response to morphine) PMID:18496528 | involved in, IBA; ISO
- Iglon5 (IgLON family member 5): acts upstream of or within, IMP PMID:38657185
- Nrg1 (neuregulin 1): acts upstream of or within, IMP PMID:10762692 | involved in, ISO; IEA
- Apba1 (amyloid beta precursor protein binding family A member 1): acts upstream of or within, IGI with Apba2 PMID:17167098
- Tuba1a (tubulin, alpha 1A): involved in, IMP PMID:22101068
- Gprc5b (G protein-coupled receptor, family C, group 5, member B): acts upstream of or within, IMP PMID:21840300
- Gpr52 (G protein-coupled receptor 52): acts upstream of or within, IMP PMID:24587241 | involved in, IMP PMID:28583861
- Atp2b2 (ATPase, Ca++ transporting, plasma membrane 2): acts upstream of or within, IMP PMID:16845470; IMP PMID:2765934; IMP PMID:3038581; IMP PMID:7518067; 1 more
- Gpr88 (G-protein coupled receptor 88): acts upstream of or within, IMP PMID:23064379
- Chrna4 (cholinergic receptor, nicotinic, alpha polypeptide 4): acts upstream of or within, IMP PMID:11226318
- Slc18a2 (solute carrier family 18 (vesicular monoamine), member 2): acts upstream of or within, IMP PMID:9275230
- Fshr (follicle stimulating hormone receptor): acts upstream of or within, IMP PMID:14502087
- Cntn1 (contactin 1): involved in, IMP PMID:31641127
- Abat (4-aminobutyrate aminotransferase): involved in, ISO; IEA
- Dlg4 (discs large MAGUK scaffold protein 4): involved in, NAS PMID:14980210
- Rasd2 (RASD family, member 2): acts upstream of or within, IMP PMID:15199135 | involved in, IDA PMID:15199135; IDA PMID:18035555
- Atp1a3 (ATPase, Na+/K+ transporting, alpha 3 polypeptide): acts upstream of or within, IMP PMID:26501181
- Git1 (GIT ArfGAP 1): involved in, IMP PMID:25792865
- Prkn (parkin RBR E3 ubiquitin protein ligase): acts upstream of or within, IMP PMID:12915482; IMP PMID:12930822; IMP PMID:15882845
- Espn (espin): acts upstream of or within, IMP PMID:16962269
- Grm1 (glutamate receptor, metabotropic 1): involved in, IMP PMID:10846166
- Oprm1 (opioid receptor, mu 1): acts upstream of or within, IMP PMID:10835636; IGI with Drd3 PMID:12574430
- Bahcc1 (BAH domain and coiled-coil containing 1): acts upstream of or within, IMP PMID:16807365
- Cacna1b (calcium channel, voltage-dependent, N type, alpha 1B subunit): acts upstream of or within, IMP PMID:12890773 | involved in, IEA
- Klhl1 (kelch-like 1): acts upstream of or within, IMP PMID:17005861
- Minar2 (membrane integral NOTCH2 associated receptor 2): acts upstream of or within, IMP PMID:32954300
- Aplp2 (amyloid beta precursor-like protein 2): acts upstream of or within, IGI with App PMID:9461064
- Dscam (DS cell adhesion molecule): acts upstream of or within, IMP PMID:18216855
- Th (tyrosine hydroxylase): acts upstream of or within, IMP PMID:11430814; IGI with Adra2a PMID:12538862; IMP PMID:14684249
- Gng7 (guanine nucleotide binding protein (G protein), gamma 7): acts upstream of or within, IMP PMID:12488442
- Elp6 (elongator acetyltransferase complex subunit 6): acts upstream of or within, IMP PMID:30097576
- App (amyloid beta precursor protein): acts upstream of or within, IGI with Aplp2 PMID:9461064 | involved in, IEA
- Wdr47 (WD repeat domain 47): acts upstream of or within, IMP PMID:29078390
- Gnao1 (guanine nucleotide binding protein, alpha O): acts upstream of or within, IMP PMID:9501252
- Pten (phosphatase and tensin homolog): involved in, IMP PMID:16675393
- Sod2 (superoxide dismutase 2, mitochondrial): acts upstream of or within, IMP PMID:8790408
- Grin2c (glutamate receptor, ionotropic, NMDA2C (epsilon 3)): involved in, TAS PMID:12427824
- Drd3 (dopamine receptor D3): acts upstream of or within, IGI with Drd1 PMID:10884517; IGI with Oprm1 PMID:12574430; IMP PMID:8700864; IGI with Drd2 PMID:9354330; 2 more
- Htr2c (5-hydroxytryptamine (serotonin) receptor 2C): involved in, IEA
- Grm5 (glutamate receptor, metabotropic 5): acts upstream of or within, IGI with Drd2 PMID:16280580; IGI with Adora2a PMID:16280580; IMP PMID:16280580
- Gprin3 (GPRIN family member 3): acts upstream of or within, IMP PMID:31363062
- Pitx3 (paired-like homeodomain transcription factor 3): acts upstream of or within, IMP PMID:17919745
- Celsr1 (cadherin, EGF LAG seven-pass G-type receptor 1): acts upstream of or within, IMP PMID:10932191
- Naglu (alpha-N-acetylglucosaminidase (Sanfilippo disease IIIB)): acts upstream of or within, IMP PMID:21635693
- Mcoln3 (mucolipin 3): acts upstream of or within, IMP PMID:16962269
- Shank3 (SH3 and multiple ankyrin repeat domains 3): acts upstream of or within, IMP PMID:21558424
- Slurp1 (secreted Ly6/Plaur domain containing 1): acts upstream of or within, IMP PMID:24499735
- Hexb (hexosaminidase B): acts upstream of or within, IMP PMID:7550345; IGI with Hexa PMID:8896570
- Lrrtm1 (leucine rich repeat transmembrane neuronal 1): acts upstream of or within, IMP PMID:21818371
- Adcy8 (adenylate cyclase 8): involved in, IMP PMID:18222416
- Dbh (dopamine beta hydroxylase): acts upstream of or within, IMP PMID:9189272 | involved in, IMP PMID:27148966
- Reln (reelin): acts upstream of or within, IMP PMID:24539699 | involved in, ISO; IEA
- Meis1 (Meis homeobox 1): acts upstream of or within, IMP PMID:24642863
- B4galt2 (UDP-Gal:betaGlcNAc beta 1,4- galactosyltransferase, polypeptide 2): acts upstream of or within, IMP PMID:19265195
- Nav2 (neuron navigator 2): acts upstream of or within, IMP PMID:15158073
- Ckap5 (cytoskeleton associated protein 5): acts upstream of or within, IMP PMID:28063167
- Olfm2 (olfactomedin 2): acts upstream of or within, IMP PMID:25218043
- Pak5 (p21 (RAC1) activated kinase 5): acts upstream of or within, IGI with Pak6 PMID:18675265; IGI with Pak6 PMID:23593460
- Pak6 (p21 (RAC1) activated kinase 6): acts upstream of or within, IGI with Pak5 PMID:18675265; IGI with Pak5 PMID:23593460
- Npas3 (neuronal PAS domain protein 3): acts upstream of or within, IMP PMID:15347806
- Fezf2 (Fez family zinc finger 2): acts upstream of or within, IMP PMID:15188439; IMP PMID:16284245
- Hexa (hexosaminidase A): acts upstream of or within, IGI with Hexb PMID:8896570
- Hspa12a (heat shock protein family A (Hsp70) member 12A): acts upstream of or within, IMP PMID:37580315
- Selenop (selenoprotein P): acts upstream of or within, IMP PMID:12574155; IMP PMID:14664694; IMP PMID:14704310
- Htt (huntingtin): acts upstream of or within, IMP PMID:10778856; IMP PMID:11062468; IMP PMID:11152661; IMP PMID:11567051; 5 more
- Spg21 (SPG21, maspardin): acts upstream of or within, IMP PMID:26978163
- Fig4 (FIG4 phosphoinositide 5-phosphatase): acts upstream of or within, IMP PMID:17572665
- Chd7 (chromodomain helicase DNA binding protein 7): acts upstream of or within, IMP PMID:10932191
- Myo6 (myosin VI): acts upstream of or within, IMP PMID:16962269
- Zdhhc8 (zinc finger, DHHC domain containing 8): acts upstream of or within, IMP PMID:15184899
- Abca2 (ATP-binding cassette, sub-family A member 2): involved in, IMP PMID:17060448
- Pcdh15 (protocadherin 15): acts upstream of or within, IMP PMID:10430593; IMP PMID:10978835; IMP PMID:15811708; IMP PMID:16962269
- Sobp (sine oculis binding protein): acts upstream of or within, IMP PMID:16962269
- Als2 (alsin Rho guanine nucleotide exchange factor): acts upstream of or within, IMP PMID:16107644; IMP PMID:16769894
- Bsx (brain specific homeobox): acts upstream of or within, IMP PMID:17550780
- Cdh23 (cadherin related 23 (otocadherin)): acts upstream of or within, IMP PMID:10452381; IMP PMID:11386759; IMP PMID:16962269
- Asl (argininosuccinate lyase): acts upstream of or within, IMP PMID:12559843
- Aldh1a3 (aldehyde dehydrogenase family 1, subfamily A3): acts upstream of or within, IMP PMID:23536097
- Slc6a3 (solute carrier family 6 (neurotransmitter transporter, dopamine), member 3): acts upstream of or within, IGI with Drd2 PMID:11150348; IGI with Drd1 PMID:11150348; IMP PMID:11150348
- Oprk1 (opioid receptor, kappa 1): involved in, IMP PMID:9463367
- Npy1r (neuropeptide Y receptor Y1): acts upstream of or within, IMP PMID:9623984
- Hprt1 (hypoxanthine phosphoribosyltransferase 1): acts upstream of or within, IMP PMID:12812988
- Cacna1e (calcium channel, voltage-dependent, R type, alpha 1E subunit): acts upstream of or within, IMP PMID:10801976 | involved in, IEA
- Slc1a1 (solute carrier family 1 (neuronal/epithelial high affinity glutamate transporter, system Xag), member 1): involved in, IMP PMID:28507136
- Lmx1a (LIM homeobox transcription factor 1 alpha): acts upstream of, IGI with Lmx1b PMID:25915474 | involved in, IEA
- Slc22a5 (solute carrier family 22 (organic cation transporter), member 5): acts upstream of or within, IMP PMID:17027329
- Pex13 (peroxisomal biogenesis factor 13): acts upstream of or within, IMP PMID:12897163
- Uba6 (ubiquitin-like modifier activating enzyme 6): acts upstream of or within, IMP PMID:23499007
- Avp (arginine vasopressin): involved in, ISO; IEA
- Adora2a (adenosine A2a receptor): acts upstream of or within, IGI with Drd2 PMID:10908627; IGI with Drd2 PMID:11172060; IGI with Th PMID:12538862; IGI with Grm5 PMID:16280580; 1 more | involved in, ISO; IEA
- Snap25 (synaptosomal-associated protein 25): acts upstream of or within, IMP PMID:23064108

Genes annotated directly: involved in, ISO (4):
- Pmch (pro-melanin-concentrating hormone)
- Strn (striatin, calmodulin binding protein)
- Nr3c2 (nuclear receptor subfamily 3, group C, member 2)
- Gal (galanin and GMAP prepropeptide)

Shown not to apply (2):
- Drd3 : acts upstream of or within, IMP PMID:10221759
- Prkn : acts upstream of or within, IMP PMID:15684050

Further genes annotated to more specific terms (162):
Abhd12, Abl2, Adam22, Adgrl3, Agtpbp1, Alk, Ankfn1, Ap3b2, Apoe, Arcn1, Arrb2, Atg7, Atp1a2, Atxn1, Bace1, Bc1, Bloc1s5, Bloc1s6, Borcs7, Btbd9, Cacna1c, Cacnb4, Casp3, Ccnd2, Cend1,
Chat, Chl1, Ciart, Clcn3, Cln6, Cln8, Cnp, Cntn2, Crbn, Crh, Crhr1, Cstb, Ctns, Cwh43, Cxcl12, Dab1, Dmbx1, Dmd, Dmrt3, Dpp4, Drd4, Efnb3, Egr1, En1, Enpp1,
Epha4, Eps8, Fbxo41, Fgf12, Fgf14, Fkrp, Fmr1, Foxa2, Fxn, Fzd4, Gad1, Gbx1, Gigyf2, Gip, Glra1, Glrb, Gpr37, Grin1, Grin2d, Grn, Hipk2, Hoxb8, Hoxd10, Hoxd9, Htra2,
Id2, Ido1, Igf1, Inpp5f, Kalrn, Kcnd2, Kcnj10, Kcnma1, Large1, Lgi4, Lrrk2, Lsamp, Mapk10, Mapt, Mc3r, Mecp2, Mir23a, Mir96, Mta1, Mup1, Mup11, Mup2, Mup3, Mup4, Mup5,
Myg1, Myo5a, Ncoa2, Ncor1, Ndufs4, Ngf, Nlgn2, Nms, Npas2, Npc1, Nr4a2, Ntan1, Ntf5, Ntsr1, Oprd1, Otog, Otop1, Oxr1, Pafah1b1, Park7, Pbx3, Pln, Pmp22, Pnoc, Ppp3cb,
Ppt1, Prex2, Prkce, Psap, Pum1, Rcan1, Rcan2, Rnf170, Scn1a, Sez6, Sez6l, Sez6l2, Shank2, Slc25a46, Slc30a4, Slc4a10, Slc4a7, Slitrk6, Snca, Sncg, Spg11, Sptbn4, Tbce, Tmod1, Tnr,
Trh, Trmt1l, Tsc1, Tshr, Ube3a, Uchl1, Uchl3, Ulk4, Usp2, Zfp212, Zic1, Zmpste24

GO term: locomotory behavior
The specific movement from place to place of an organism in response to external or internal stimuli. Locomotion of a whole organism in a manner dependent upon some combination of that organism's internal state and external conditions.
Identifier: GO:0007626
Synonyms: behavior via locomotion; locomotion in response to stimulus; locomotory behavioral response to stimulus; locomotory behaviour; locomotory behavioural response to stimulus
Parent terms: is a behavior
Child terms with annotated genes: adult locomotory behavior (115); locomotion involved in locomotory behavior (10); locomotory exploration behavior (24); swimming behavior (9); locomotor rhythm (25); walking behavior (61)
